Organism: Homo sapiens
Source: Harmonizome dataset GO Biological Process Annotations 2015
Set type: biological process

Genes (24):
APOE, BOK, CDK5, CDKN2C, CNP, CSK, DUSP10, EGR1, ERBB2, GLI3, MYRF, NKX2-1, NKX6-1, NLGN3, NOTCH1, NTRK2, PTPRJ, PTPRZ1, SOX10, SOX5, SOX8, SOX9, TRPC4, TSPAN2

Set: oligodendrocyte differentiation
The process in which a relatively unspecialized cell acquires the specialized features of an oligodendrocyte. An oligodendrocyte is a type of glial cell involved in myelinating the axons of neurons in the central nervous system. (Gene Ontology, GO_0048709)
Link: http://amigo.geneontology.org/amigo/term/GO:0048709
